Organism: Homo sapiens
Source: TransmiR v3, ChIP-seq

Level 1: binding at a predicted promoter (2):
hsa-mir-7-3, hsa-mir-12136

Level 2: binding at a promoter supported by high-throughput data (3):
hsa-mir-1914, hsa-mir-647, hsa-mir-4485

Transcription factor: STAT6 (signal transducer and activator of transcription 6)
